Organism: Homo sapiens
Source: Enrichr library ARCHS4 TFs Coexp
Set type: genes whose expression correlates most with the named gene across public RNA-seq samples
Resource: http://amp.pharm.mssm.edu/archs4

Genes (299):
ABC7-42404400C24.1, ABI2, AC007790.4, AC105339.1, ACVR2A, ADAM29, ADGRD2, ADNP2, ALG11, AMN1, AP000797.1, ARID4B, ARL17B, ARMC1, ARMC10, ARRDC3, ASCL1, ATP6V1E2, ATXN2, AURKC, BBS7, BCAT1, BCLAF3, BDP1, BIRC2,
BNIP3P5, BORA, BTBD7, C2orf69, C3orf62, CADPS, CBX5, CCDC138, CCDC177, CCDC83, CCT6B, CCT7P2, CDC27, CDCA2, CDK1, CENPE, CEP162, CEP170, CEP170P1, CEP97, CERS5, CHD7, CKAP5, CLDN12, CLVS1,
CNOT7, COPS4, CRYBB2P1, CSNK1A1P1, CSNK2A1, CSPG4P12, CTCFL, CTD-2375G15.1, CXADR, DBR1, DCUN1D1, DDX46, DEK, DEPDC1B, DHX9P1, DLEU1, DNAJC25, DOLK, DPYSL2, DRAXIN, DTWD1, DUS4L, DYNAP, DYNC1LI1, E2F3,
ECT2, ELOA, ESCO2, EXD2, EXOSC6, FAM124B, FAM133A, FAM149B1, FBXL20, FBXO48, FCF1P2, FGD5, FKBPL, FOXP2, FUT1, FZD3, G2E3, GJC1, GNAI3, GNAQP1, GPX1P2, GRM8, GSG1, GSX1, GTF2E1,
GTF2IP14, HACD3, HDAC2, HELLS, HES6, HLA-W, HNRNPC, HSPA8P4, HYAL4, HYKK, IDI2, IFT22, INSIG2, INTU, IRGQ, KDM5B, KHDC1, KIAA1549, KIF14, KIR3DX1, KLHL24, KPNA6, LDHBP2, LEMD3, LMLN,
LRRC40, MAD2L1, MAGEA10, MAML2, MAP1B, MAPKAPK5, MASTL, MESD, METTL14, METTL2A, METTL2B, MISO1, MMS22L, MORF4L1, MORF4L1P1, MPHOSPH9, MTREX, NAA15, NAA25, NAE1, NDST3, NEDD1, NHLH2, NOL9, NPAT,
NR2E3, NRAS, NUP107, NUS1, NUSAP1, NXT2, OR7D2, ORC2, ORC4, PARP2, PCDHA10, PCDHA4, PDCD11, PDCL3P6, PDE4C, PGM3, PIF1, PJA1, POLR2D, POU3F2, PPP5D1P, PREPL, PRPF38A, PTTG1P1, R3HCC1,
RANBP17, RBBP6, RBM28, RNFT2, RNMT, RP11-1267H10.2, RP11-142L4.2, RP11-310A13.2, RP11-366M4.17, RP11-430C1.2, RP11-484L7.2, RP11-568G11.4, RP11-722G7.1, RP3-347M6.2, RPL21P42, RPS4XP4, RPSAP3, RRP15, SBNO1, SDHAP2, SEC31A, SENP1, SEPTIN10P1, SFXN2, SGO2,
SH3BGRL, SHPRH, SIN3A, SKA1, SKA2, SLC60A2, SMIM11B, SNAPC1, SNRPB2, SNX12, SNX27, SRSF12, SSTR2, STAC, STIL, STK3, STK32B, STMN1, TACR2, TAF1B, TAF9B, TARS2, TBK1, TEX10, TFDP2,
TIA1, TLCD5, TMEM213, TMEM52B, TMEM81, TMEM95, TMSB15A, TNKS, TOMM70, TOPAZ1, TOPORS, TOR1AIP2, TP53BP1, TPH2, TPT1P11, TRAPPC13P1, TRIM13, TRIM59, TTC21B, TTF1, TTK, TUBB, TUT4, TXNL1, UBXN7,
USP25, UTP15, VPS26A, VPS37A, WNK3, WNT7B, WTAP, ZBED11, ZBTB25, ZC3H13, ZCCHC10, ZNF100, ZNF146, ZNF280B, ZNF292, ZNF37A, ZNF426, ZNF429, ZNF43, ZNF445, ZNF48, ZNF507, ZNF519, ZNF542P, ZNF550,
ZNF562, ZNF570, ZNF587, ZNF606, ZNF639, ZNF684, ZNF713, ZNF714, ZNF726, ZNF737, ZNF738, ZNF74, ZNF788P, ZNF789, ZNF793, ZNF8, ZNF814, ZNF837, ZNF850, ZNF891, ZNHIT3, ZSCAN12, ZSCAN2, ZZZ3

Set: ZKSCAN5 human tf ARCHS4 coexpression
